# molybdopterin molybdotransferase activity

Organism: Aspergillus nidulans FGSC A4
Source: Gene Ontology annotations
Aspect: molecular function
Evidence codes: IBA biological aspect of ancestor; IEA electronic annotation

Catalysis of the reaction adenylyl-molybdopterin + molybdate = molybdenum cofactor + AMP.

Genes annotated directly (2):
- ANIA_03778 (protein cnxE): enables, IBA; IEA
- ANIA_09038 (molybdopterin molybdotransferase MoeA): enables, IBA; IEA

Identifier: GO:0061599
Parent terms: is a transferase activity
